Organism: Mus musculus
Source: Gene Ontology annotations
Aspect: biological process
Evidence codes: IDA direct assay; IEA electronic annotation; IGI genetic interaction; IMP mutant phenotype; ISO sequence orthology; ISS sequence or structural similarity

Genes annotated directly (12):
- Nkx2-5 (NK2 homeobox 5): involved in, IEA; ISO
- Tmem119 (transmembrane protein 119): involved in, IDA PMID:22579779
- Bhlhe41 (basic helix-loop-helix family, member e41): involved in, IDA PMID:12657651
- Rpl3l (ribosomal protein L3-like): involved in, IMP PMID:26684695
- Notch1 (notch 1): involved in, IMP PMID:18299578
- Trim72 (tripartite motif-containing 72): acts upstream of or within, IDA PMID:23965929
- Bhlha15 (basic helix-loop-helix family, member a15): involved in, IDA PMID:17612490
- Xbp1 (X-box binding protein 1): involved in, IDA PMID:17612490
- Myocd (myocardin): acts upstream of or within, IMP PMID:17940050
- Plpp7 (phospholipid phosphatase 7 (inactive)): acts upstream of or within, IGI with Mtor PMID:19704009; IMP PMID:19704009
- Ccn3 (cellular communication network factor 3): involved in, ISS; IEA; ISO
- Ankrd2 (ankyrin repeat domain 2): acts upstream of or within, IDA (occurs in myoblast; negatively regulates myotube differentiation) PMID:18302940; IMP (occurs in myoblast; negatively regulates myotube differentiation) PMID:23824195

Genes annotated directly: involved in, ISO (5):
Bdnf, Csf1r, Daxx, Hdac4, Hdac5

GO term: negative regulation of myotube differentiation
Any process that decreases the frequency, rate or extent of myotube differentiation. Myotube differentiation is the process in which a relatively unspecialized cell acquires specialized features of a myotube cell. Myotubes are multinucleated cells that are formed when proliferating myoblasts exit the cell cycle, differentiate and fuse.
Identifier: GO:0010832
Parent terms: is a regulation of myotube differentiation; is a negative regulation of striated muscle cell differentiation
Regulates: negatively regulates myotube differentiation
